GO term: phosphatidic acid biosynthetic process
Species: Aspergillus nidulans FGSC A4
Database: Gene Ontology annotations
Description: The chemical reactions and pathways resulting in the formation of phosphatidic acid, any derivative of glycerol phosphate in which both the remaining hydroxyl groups of the glycerol moiety are esterified with fatty acids.
Identifier: GO:0006654
Synonyms: phosphatidate biosynthesis; phosphatidic acid anabolism; phosphatidic acid biosynthesis; phosphatidic acid formation; phosphatidic acid synthesis
Parent terms: is a phosphatidic acid metabolic process; is a glycerophospholipid biosynthetic process
Aspect: biological process
Evidence codes: IBA biological aspect of ancestor; IEA electronic annotation

Genes annotated directly (3):
- ANIA_02586 (uncharacterized protein): involved in, IEA
- ANIA_04778 (aminoalcoholphosphotransferase): involved in, IEA
- pldA (protein pldA): involved in, IEA

Genes annotated directly: involved in, IBA (8):
ANIA_05379 ANIA_07233 ANIA_03276 ANIA_10875 ANIA_06139 ANIA_04046 ANIA_02720 ANIA_03177
